Gene list: Nuclear telomere cap complex
Species: Homo sapiens
Database: Enrichr library Jensen COMPARTMENTS
Set type: proteins located in a subcellular compartment
Resource: http://compartments.jensenlab.org/

Genes (12):
- ACD (ACD shelterin complex subunit and telomerase recruitment factor)
- CTC1 (CST telomere replication complex component 1)
- POT1 (protection of telomeres 1)
- TEN1 (TEN1 subunit of CST complex)
- TERB1 (telomere repeat binding bouquet formation protein 1)
- TERF1 (telomeric repeat binding factor 1)
- TERF2 (telomeric repeat binding factor 2)
- TERF2IP (TERF2 interacting protein)
- TERT (telomerase reverse transcriptase)
- TINF2 (TERF1 interacting nuclear factor 2)
- XRCC5 (X-ray repair cross complementing 5)
- XRCC6 (X-ray repair cross complementing 6)
